Dendritic cell, Undefined, Lymphoma
Homo sapiens, CellMarker 2.0

Cell Ontology: CL:0000451
Papers: Chronological genome and single-cell transcriptome integration characterizes the evolutionary process of adult T cell leukemia-lymphoma. Nature communications 2021 (PMID 34376672)
Tissue: Undefined
Condition: Lymphoma

Marker genes (1):
- CD1C (CD1c molecule): experiment (PMID 34376672)
